# nucleotide-excision repair factor 2 complex

Organism: Canis lupus familiaris
Source: Gene Ontology annotations
Aspect: cellular component
Evidence codes: IEA electronic annotation

One of several protein complexes involved in nucleotide-excision repair; possesses damaged DNA binding activity. In S. cerevisiae, it is composed of Rad4p and Rad23p.

Genes annotated directly (1):
- XPC (XPC complex subunit, DNA damage recognition and repair factor): part of, IEA

Identifier: GO:0000111
Synonyms: NEF2 complex
Parent terms: is a nucleotide-excision repair complex
